RUNX 20019798 ChIP-Seq JUKART Human
Homo sapiens, Enrichr library ChEA 2022

Study: PMID:20019798
Set type: target genes near binding peaks of a transcription factor in ChIP experiments
Resource: https://maayanlab.cloud/chea3/

Genes (505):
ABTB2, ACADS, ACBD5, ACSF3, ACSL6, ACTRT2, ADAMTS17, ADD3, AFF2, AFF3, AGBL1, AGTRAP, AKAP7, AKNA, AKTIP, ALPP, ANK2, APBA2, APBB1IP, API5, APOH, ARHGAP1, ARHGEF12, ARHGEF2, ARHGEF7,
ARID5B, ARL4C, ARPC5, ASAP1, ASNS, ATG4D, ATP12A, ATP1A1, ATP2A3, ATP6V0A1, AUH, AURKAIP1, BACH2, BCL11A, BCL3, BCL7A, BNIP2, BTD, BTG1, BTG2, BTN3A2, BTRC, CAMK1D, CAMK2D, CAPG,
CCDC57, CCDC69, CCDC88C, CCM2, CCND1, CCND3, CCR9, CD1A, CD1D, CD2, CD28, CD34, CD38, CD40LG, CD44, CD47, CD53, CD82, CD83, CDCP1, CDRT15, CEBPB, CHEK2, CHI3L2, CHN1,
CHN2, CHRNA2, CHRNA9, CHST11, CLEC2L, CLIC1, CLNK, CLPB, COX4I2, CPD, CR2, CRB2, CRIM1, CRNN, CRYL1, CSGALNACT1, CSK, CSNK1G3, CXCL14, CXCR4, CXCR6, CYB5A, CYTH1, CYTH4, CYTIP,
DAD1, DAP, DDIT4, DENND5A, DEPDC7, DGKA, DIAPH1, DIP2C, DMWD, DNAJB12, DNAJB6, DNTT, DOCK9, DOK2, DPF3, DPH5, DRC10, DRGX, DUSP10, DUSP2, DUSP6, DYRK2, E2F2, EDEM1, ELFN1,
ELOVL5, EPAS1, EPHA2, EPS8L3, ERAP1, ERMP1, ETV1, ETV3, EVL, EXOC4, EXOG, FAM133B, FAM156B, FAM169A, FAM178B, FAM181B, FASLG, FBXW7, FCGBP, FLI1, FOS, FOXB1, FOXD1, FOXN3, FOXP1,
FOXP4, FRMD4A, FRMD6, FSD1L, FXR1, FYCO1, GALNT6, GATA3, GBP5, GGA2, GIMAP2, GLG1, GLIPR2, GLUL, GMDS, GNAQ, GPR12, GPR157, GPR160, GPR68, GPR84, GRHL3, GSR, GSTA4, GTF2A1,
GTF3C2, H6PD, HACE1, HBS1L, HDAC4, HECTD1, HEMGN, HEY1, HHIP, HIPK1, HIRA, HIVEP3, HLA-F, HNRNPF, HRH2, HSPA4, HSPA9, ICAM2, IER3, IER5, IKZF2, IL12B, IL21, IL21R, IL22RA2,
IL26, IL6R, IL7R, INPP5A, IQGAP2, IQSEC1, ISM1, ITGA4, ITGA6, JAK1, KANK1, KCNA6, KIAA0040, KLC1, KLF12, KLF2, KRT2, KRTAP19-8, LAMC1, LCMT1, LCP2, LDHD, LEF1, LGALS3, LIF,
LIPC, LMCD1, LMO2, LMX1B, LNPEP, LPIN1, LSM14A, LSM4, LYRM1, LYRM7, LZTS1, MACF1, MAF, MAML3, MAP2K2, MAP3K8, MBD5, MBNL1, MBP, MCF2L, MCTP2, MDM4, MED12L, MED9, MGMT,
MKNK1, MLN, MNS1, MORN3, MRPS10, MRPS15, MRPS28, MSI2, MTF2, MTSS1, MYCN, MYLIP, MYO18B, NBEAL2, NCOR2, NDFIP1, NEDD9, NEIL1, NEIL2, NEK7, NET1, NFKB1, NFRKB, NFX1, NKD1,
NKD2, NMT2, NMUR1, NR3C1, NRN1, NSMAF, NUCB2, NUP98, OR4D1, ORMDL3, OSBPL3, OSR1, OSTC, OXNAD1, PAG1, PAQR8, PARP1, PCBP3, PCNP, PDCL3, PEBP4, PELO, PFKFB3, PFKP, PGBD3,
PHC3, PHTF1, PIK3R1, PIK3R5, PIP4K2A, PLCL1, PLEKHF1, PLXNA4, PLXND1, POMC, POMP, POR, PPARGC1A, PPIF, PPP1R16B, PPP3CA, PRCP, PRF1, PRKCH, PRKCI, PRKCQ, PRKD2, PRL, PRPF40B, PRSS2,
PTAFR, PTCH1, PTK2, PTPRC, PTS, PTTG2, QRSL1, RAB14, RAB7A, RALGPS1, RAP1B, RAP1GDS1, RARA, RASA1, RASGRF2, RASSF5, RBL2, RBM38, RCBTB2, RCN3, RERE, RGS1, RGS12, RGS16, RGS9,
RIN3, RNASEH2B, RNF125, RNF149, RORA, RPL34, RPL4, RPRD2, RPS3A, RPS6KA5, RTKN2, RUNX1, RUNX2, RYBP, S100A5, S1PR1, SACK1F, SASH1, SAXO6, SEC31B, SEC61A2, SELL, SEPHS2, SERINC5, SGK1,
SH2D1A, SH3BP5, SH3TC1, SHISA2, SHISA5, SIPA1L2, SKAP1, SLA, SLAMF6, SLC16A6, SLC25A13, SLC25A19, SLC25A33, SLC25A44, SLC29A4, SLC2A8, SLC38A1, SLC39A10, SLC44A1, SLC9A8, SMAP2, SMPD1, SMURF2, SNAI2, SNAPC3,
SNTB1, SNTG2, SOCS1, SP5, SPAG16, SPAG6, SPOCD1, SPON1, SPRED2, SPTBN1, SRPK2, SSBP2, SSR2, ST3GAL2, ST8SIA6, STAU2, STK17B, STK24, STT3B, SUSD1, SVOPL, SYT12, SYTL2, TAF4, TAGAP,
TANK, TAP2, TAS2R50, TATDN2, TBC1D20, TBC1D4, TBCB, TBPL1, TCF12, TCF7, TDP1, TERT, TGFBR1, TGFBR2, TGFBR3, TGM6, THBS1, THBS4, TIAM1, TJP1, TLE4, TLR4, TM7SF3, TMEM120A, TMEM161B,
TMEM163, TMEM18, TMEM200A, TMEM65, TNFAIP3, TNFAIP8, TNFRSF10A, TNFRSF10C, TNFSF18, TNFSF8, TNS4, TOX2, TPRG1, TRAF3IP3, TRAF6, TRIB1, TRIB2, TRIM33, TRIP4, TRMT2A, TSHZ3, TSPAN16, TSPAN2, TYK2, UACA,
UBE2F, UCK1, UCK2, USP20, USP54, VAMP1, VAV1, VCL, VPREB1, WDR20, WDR27, WIPF1, XBP1, XCR1, XYLB, XYLT1, ZBTB16, ZBTB24, ZBTB7A, ZFP36L2, ZFYVE28, ZNF114, ZNF236, ZNF287, ZNF318,
ZNF595, ZNF683, ZNF706, ZNF784, ZNRF3
